# ELL2 (elongation factor for RNA polymerase II 2) (part 3 of 5)

Organism: Homo sapiens
Source: GTRD 20.06
Method: at least one ChIP-seq meta-cluster of the factor in the promoter, -1000 to +100 bp from the transcription start site

Bound genes, continued:
ENSG00000283151, ENSG00000283189, ENSG00000283233, ENSG00000283299, ENSG00000283352, ENSG00000283515, ENSG00000283549, ENSG00000283563, ENSG00000283590, ENSG00000283635, ENTPD1-AS1, ENTPD3-AS1, ENTPD5, ENTPD7, ENTR1, ENTREP3, ENY2, EOGT, EOLA1, EOLA1-DT, EOLA2, EOLA2-DT, EP300, EP400, EPAS1,
EPB41L1, EPB41L2, EPB41L3, EPB41L4A, EPB41L4A-DT, EPB41L4B, EPB41L5, EPC1, EPC1-AS1, EPC2, EPCAM, EPCIP-AS1, EPG5, EPHA2, EPHA3, EPHA5, EPHA5-AS1, EPHA6, EPHB3, EPHB6, EPHX1, EPM2A-DT, EPM2AIP1, EPN1, EPN2,
EPOR, EPRS1, EPS15, EPS8, EPS8L2, EPSTI1, ERAL1, ERAP1, ERBB2, ERBB3, ERBIN, ERC1, ERC2, ERCC1, ERCC2, ERCC3, ERCC4, ERCC5, ERCC6L2, ERCC6L2-AS1, ERCC8, EREG, ERF, ERGIC1, ERGIC2,
ERGIC3, ERH, ERI1, ERI2, ERI3, ERICH6, ERICH6-AS1, ERLEC1, ERLIN1, ERMAP, ERMARD, ERMP1, ERN1, ERO1A, ERP29, ERRFI1, ERV3-1, ERVK3-1, ESAM, ESCO1, ESD, ESF1, ESPN, ESR1, ESR2,
ESRP2, ESRRA, ESS2, ESYT1, ESYT2, ETAA1, ETF1, ETFA, ETFBKMT, ETFDH, ETFRF1, ETNK1, ETNK1-DT, ETNK2, ETS1, ETS2, ETV1, ETV2, ETV4, ETV5, ETV6, EVA1C, EVC, EVI5, EVI5L,
EVL, EWSR1, EXD1, EXD2, EXD3, EXO1, EXOC2, EXOC3, EXOC3L1, EXOC3L4, EXOC4, EXOC7, EXOC8, EXOG, EXOSC1, EXOSC10, EXOSC2, EXOSC3, EXOSC4, EXOSC5, EXOSC6, EXOSC8, EXOSC9, EXT1, EXTL2,
EXTL3, EXTL3-AS1, EYA1, EYA2, EYA4, EZH2, EZR, EZR-AS1, F2R, F2RL1, F3, F8, FA2H, FAABTP, FAAH, FAAH2, FAAP20, FAAP24, FABP5P3, FADS1, FADS2, FAF1, FAF2, FAH, FAHD1,
FAHD2A, FAIM, FAM107B, FAM110A, FAM114A2, FAM117A, FAM117B, FAM120A, FAM120AOS, FAM120B, FAM120C, FAM131A, FAM131B, FAM131B-AS2, FAM131C, FAM133B, FAM13A, FAM13C, FAM149B1, FAM151B, FAM151B-DT, FAM157A, FAM161A, FAM162A, FAM168A,
FAM168B, FAM169A, FAM171A1, FAM171A2, FAM174A, FAM174A-DT, FAM174C, FAM185A, FAM187A, FAM193B, FAM204A, FAM20B, FAM216A, FAM217B, FAM219A, FAM219B, FAM21EP, FAM220A, FAM222A, FAM222B, FAM227A, FAM227B, FAM228B, FAM229B, FAM234A,
FAM241A, FAM241B, FAM32A, FAM3C, FAM43A, FAM47E, FAM47E-STBD1, FAM50A, FAM50B, FAM53A, FAM53B, FAM66C, FAM76B, FAM81A, FAM86C1P, FAM86C2P, FAM86EP, FAM86FP, FAM86GP, FAM86HP, FAM86KP, FAM88B, FAM89A, FAM89B, FAM91A1,
FAN1, FANCA, FANCD2, FANCE, FANCG, FANCI, FANCL, FANCM, FANK1, FAR1, FARP1, FARP2, FARS2, FARSA, FASN, FASTK, FASTKD1, FASTKD2, FASTKD3, FASTKD4, FASTKD5, FAT1, FAU, FAUP4, FBF1,
FBH1, FBL, FBLN1, FBLN2, FBN1, FBN1-DT, FBN2, FBRS, FBRSL1, FBXL12, FBXL14, FBXL15, FBXL16, FBXL17, FBXL18, FBXL19, FBXL19-AS1, FBXL2, FBXL3, FBXL5, FBXL6, FBXL8, FBXL9P, FBXO10, FBXO11,
FBXO15, FBXO16, FBXO17, FBXO2, FBXO21, FBXO22, FBXO24, FBXO27, FBXO28, FBXO31, FBXO33, FBXO34, FBXO34-AS1, FBXO36, FBXO38, FBXO4, FBXO42, FBXO43, FBXO45, FBXO46, FBXO47, FBXO48, FBXO5, FBXO7, FBXO8,
FBXW2, FBXW5, FBXW8, FBXW9, FCF1, FCGRT, FCHO2, FCHSD2, FCRL1, FCRL4, FCSK, FDFT1, FDX2, FDXACB1, FDXR, FECH, FEM1A, FEM1B, FEN1, FENDRR, FER, FER1L4, FERMT2, FERMT3, FERRY3,
FGD4, FGD5-AS1, FGD6, FGF14-AS2, FGF14-IT1, FGF20, FGF3, FGF8, FGF9, FGFR1, FGFR1OP2, FGFR2, FGFR4, FGFRL1, FGGY, FH, FHAD1, FHIP1B, FHIP2A, FHIT, FHL1, FHL1P1, FHL2, FHOD1, FHOD3,
FIBP, FICD, FIG4, FIGN, FIGNL1, FILIP1L, FIRRM, FIS1, FITM2, FIZ1, FJX1, FKBP10, FKBP14, FKBP15, FKBP1A, FKBP2, FKBP3, FKBP4, FKBP7, FKBP8, FKBP9, FKBPL, FKRP, FKTN, FKTN-AS1,
FLACC1, FLAD1, FLCN, FLG-AS1, FLJ13224, FLJ30679, FLNA, FLNB, FLNC-AS1, FLOT1, FLT3, FLT3LG, FLT4, FLVCR2, FLYWCH1, FLYWCH2, FMC1, FMC1-LUC7L2, FMNL2, FMNL3, FN3K, FNBP4, FNDC10, FNDC3A, FNDC3B,
FNDC5, FNIP1, FNTA, FNTB, FO704657.1, FOCAD-AS1, FOLH1, FOS, FOSB, FOSL1, FOSL2, FOXA3, FOXC1, FOXC2, FOXD1, FOXD3, FOXD3-AS1, FOXF1, FOXJ1, FOXJ3, FOXK1, FOXK2, FOXL1, FOXL2NB, FOXM1,
FOXN2, FOXN3, FOXN3-AS1, FOXO3, FOXP1, FOXP4, FOXP4-AS1, FOXRED1, FOXRED2, FP565171.1, FPGS, FPGT, FPGT-TNNI3K, FRA10AC1, FRAT1, FRAT2, FRG1, FRG1-DT, FRG1BP, FRG1CP, FRG1HP, FRMD3, FRMD3-AS1, FRMD4B, FRMD5,
FRMD6, FRMD6-AS1, FRMD8, FRS2, FRS3, FRY, FRYL, FRZB, FSAF1, FSCN1, FSCN2, FSD1, FSD1L, FSIP1, FSIP2, FSTL3, FSTL4, FTCD, FTH1, FTL, FTO, FTSJ1, FTSJ3, FUBP1, FUCA1,
FUNDC1, FURIN, FUS, FUT8, FUZ, FXN, FXR1, FXYD2, FXYD6, FYCO1, FYN, FYRD1, FZD1, FZD4, FZD4-DT, FZD5, FZD6, FZD7, FZD8, FZD9, FZR1, G2E3, G3BP1, G6PC3, G6PD,
GAA, GAB1, GAB2, GABARAP, GABARAPL1, GABBR1, GABPA, GABPB1, GABPB2, GABRB3, GADD45A, GADD45B, GADD45G, GADD45GIP1, GADL1, GAK, GAL, GALC, GALK1, GALK2, GALNS, GALNT1, GALNT10, GALNT11, GALNT12,
GALNT13, GALNT14, GALNT18, GALNT2, GALNT3, GALT, GAN, GANAB, GANC, GAPDH, GAPVD1, GAR1, GAR1-DT, GAREM1, GARIN5A, GARNL3, GARS1, GART, GAS1, GAS1RR, GAS2, GAS2L3, GAS5, GAS7, GASK1A,
GASK1B, GASK1B-AS1, GATA6-AS1, GATAD1, GATAD2A, GATAD2B, GATB, GATC, GATD1, GATD1-DT, GBA1, GBA1LP, GBF1, GBX1, GCA, GCAWKR, GCC2, GCC2-AS1, GCDH, GCFC2, GCH1, GCLC, GCLM, GCN1, GCNT1,
GCSH, GDAP1, GDE1, GDF10, GDF15, GDF5, GDF6, GDI1, GDI2, GDNF, GDPD1, GDPD5, GEMIN2, GEMIN4, GEMIN6, GEMIN7, GEMIN8, GEN1, GET3, GET4, GFAP, GFER, GFI1B, GFM1, GFM2,
GFOD2, GFOD3P, GFPT2, GFRA2, GFUS, GGA1, GGA3, GGACT, GGCTP1, GGCX, GGN, GGNBP2, GGPS1, GGT1, GGT7, GHDC, GHET1, GHITM, GHRHR, GHRLOS, GID4, GID8, GIGYF2, GIHCG, GIN1,
GINS1, GINS2, GINS3, GIPC2, GIT1, GIT2, GJB3, GJB7, GKAP1, GLB1, GLB1L2, GLCCI1, GLCE, GLG1, GLI1, GLI2, GLIPR1L2, GLIS2, GLMN, GLMP, GLOD4, GLRA1, GLRA3, GLRB, GLRX,
GLRX2, GLRX3, GLRX5, GLS, GLT8D1, GLT8D2, GLTP, GLUD1, GLUD1P2, GLUD1P3, GLUD2, GLUL, GLYCTK, GLYR1, GMCL1, GMDS, GMDS-DT, GMEB1, GMEB2, GMFB, GMNC, GMNN, GMPPA, GMPPB, GMPR2,
GMPS, GNA13, GNA15-DT, GNAI1, GNAI2, GNAI3, GNAL, GNAQ, GNAS, GNAZ, GNB1L, GNB2, GNB5, GNE, GNG12-AS1, GNG7, GNL1, GNL3, GNL3L, GNPAT, GNPDA1, GNPNAT1, GNPTAB, GNPTG, GNS,
GOLGA1, GOLGA3, GOLGA4, GOLGA4-AS1, GOLGA5, GOLGA8A, GOLGA8B, GOLGB1, GOLIM4, GOLM1, GOLPH3, GOLT1B, GON4L, GON7, GOPC, GORAB, GORAB-AS1, GORASP1, GORASP2, GOSR1, GOSR2, GOT1, GOT1-DT, GOT2, GPAA1,
GPALPP1, GPAM, GPANK1, GPAT4, GPATCH1, GPATCH11, GPATCH2, GPATCH2L, GPATCH3, GPATCH4, GPATCH8, GPBP1L1, GPC1, GPC4, GPC6, GPCPD1, GPD1L, GPER1, GPHN, GPHRB, GPI, GPKOW, GPN1, GPN2, GPN3,
GPNMB, GPR107, GPR108, GPR12, GPR137, GPR137C, GPR146, GPR155, GPR156, GPR157, GPR160, GPR161, GPR17, GPR173, GPR176, GPR176-DT, GPR180, GPR19, GPR199P, GPR3, GPR39, GPRC5A, GPRIN1, GPS1, GPS2,
GPSM2, GPSM3, GPT2, GPX1, GPX4, GRAMD1B, GRAMD1C, GRB2, GREB1L, GREM1-AS1, GRHL1, GRHL3, GRIA2, GRID1, GRID2, GRIFIN, GRIK4, GRIN2A, GRINA, GRIPAP1, GRK2, GRK4, GRK5, GRK6, GRM8,
GRN, GRPEL2, GRSF1, GRWD1, GSDMD, GSE1, GSG1L, GSK3B, GSK3B-DT, GSKIP, GSN, GSPT1, GSR, GSS, GSTA4, GSTCD, GSTK1, GSTM3, GSTO1, GSTO2, GSTP1, GSTZ1, GTF2A1, GTF2A1-AS1, GTF2A2,
GTF2B, GTF2E1, GTF2F1, GTF2F2, GTF2H1, GTF2H3, GTF2H4, GTF2I, GTF2IP12, GTF2IP4, GTF2IRD1, GTF2IRD1P1, GTF2IRD2B, GTF3A, GTF3C1, GTF3C2, GTF3C2-AS2, GTF3C3, GTF3C4, GTF3C5, GTF3C6, GTPBP1, GTPBP2, GTPBP3, GTPBP4,
GTPBP6, GTPBP8, GTSE1, GTSE1-DT, GUCD1, GUK1, GULP1, GUSB, GUSBP1, GUSBP11, GUSBP2, GVQW3, GXYLT1, GYS1, GZF1, H1-0, H1-10, H1-2, H1-4, H1-9P, H2AC10P, H2AC11, H2AC12, H2AC13, H2AC14,
H2AC15, H2AC17, H2AC20, H2AC21, H2AC25, H2AC4, H2AC6, H2AC7, H2AC8, H2AJ, H2AL3, H2AX, H2AZ1, H2AZ2, H2AZ2-DT, H2BC10, H2BC11, H2BC12, H2BC13, H2BC15, H2BC17, H2BC18, H2BC21, H2BC26, H2BC27P,
H2BC3, H2BC4, H2BC5, H2BC7, H2BC8, H2BC9, H3-3A, H3-3B, H3C1, H3C10, H3C11, H3C12, H3C13, H3C4, H3C7, H3C9P, H3P1, H3P3, H3P32, H3P36, H3P41, H3P42, H3P43, H3P9, H4C1,
H4C11, H4C12, H4C16, H4C2, H4C5, H4C6, H4C8, H6PD, HACD2, HACE1, HACL1, HACL2, HADH, HADHA, HADHB, HAGH, HAP1, HAPSTR1, HAPSTR2, HARBI1, HARS1, HARS2, HAS3, HASPIN, HAT1,
HAUS2, HAUS4, HAUS5, HAUS5-DT, HAUS6, HAUS7, HAUS8, HAX1, HBP1, HBS1L, HCCS, HCCS-DT, HCFC1, HCFC1R1, HCFC2, HCG20, HCG25, HCG27, HCG9, HCN1, HCN3, HDAC10, HDAC11, HDAC11-AS1, HDAC2,
HDAC3, HDAC4, HDAC4-AS1, HDAC5, HDAC6, HDAC7, HDDC3, HDGF, HDGFL2, HDGFL3, HDHD3, HDLBP, HEATR1, HEATR5A, HEATR5A-DT, HEATR5B, HEATR6, HEBP1, HEBP2, HECTD1, HECTD2, HECTD3, HECTD4, HELB, HELLS,
HELQ, HELZ, HEMK1, HEMK2, HENMT1, HERC1, HERC3, HERC4, HERC6, HERPUD1, HES1, HES4, HES6, HEXA, HEXA-AS1, HEXB, HEXD, HEXIM1, HEXIM2, HEXIM2-AS2, HEY1, HEY2, HEY2-AS1, HEYL, HGFAC,
HGH1, HGS, HGSNAT, HHAT, HHEX, HIBADH, HIBCH, HIC1, HIF1A, HIF1A-AS3, HIF1AN, HIF3A, HIGD2A, HIGD2B, HIKESHI, HINFP, HINT2, HINT3, HIP1, HIPK1, HIPK1-AS1, HIPK3, HIRA, HIRIP3, HIST1H3B,
HIST1H3C, HIVEP1, HIVEP2, HJV, HK1, HK2, HK2-DT, HLA-A, HLA-B, HLA-DMA, HLCS, HLTF, HM13, HM13-AS1, HMBOX1, HMCES, HMCN1, HMG20A, HMG20B, HMGA1, HMGB1, HMGB2, HMGB3, HMGB3P22, HMGCL,
HMGCLL1, HMGCR, HMGCS1, HMGN1, HMGN2, HMGN3, HMGN4, HMGXB3, HMGXB4, HMMR, HMOX1, HNF4A-AS1, HNRNPA0, HNRNPA1, HNRNPA2B1, HNRNPA3, HNRNPAB, HNRNPC, HNRNPD, HNRNPDL, HNRNPF, HNRNPH1, HNRNPH3, HNRNPK, HNRNPL,
HNRNPLL, HNRNPM, HNRNPR, HNRNPU, HNRNPUL1, HNRNPUL2, HNRNPUL2-BSCL2, HOGA1, HOMER1, HOMER2, HOOK2, HOTAIR, HOTAIRM1, HOXA-AS3, HOXA1, HOXA10-HOXA9, HOXA4, HOXA5, HOXA6, HOXA7, HOXA9, HOXB-AS1, HOXB2, HOXB5, HOXB6,
HOXC-AS1, HOXC10, HOXC4, HOXD3, HOXD8, HP1BP3, HPCA, HPCAL1, HPF1, HPS4, HPS5, HR, HRAS, HRH1, HRK, HROB, HS1BP3, HS2ST1, HS3ST2, HS3ST4, HS3ST5, HS6ST1, HS6ST3, HSBP1, HSCB,
HSD11B1L, HSD11B2, HSD17B1, HSD17B1-AS1, HSD17B12, HSD17B14, HSD17B6, HSD3B7, HSDL1, HSDL2, HSF2BP, HSF4, HSP90AA1, HSP90AB1, HSP90B1, HSPA1A, HSPA1B, HSPA1L, HSPA2, HSPA2-AS1, HSPA4, HSPA4L, HSPA5, HSPA5-DT, HSPA6,
HSPA8, HSPA9, HSPB1, HSPB6, HSPB8, HSPBAP1, HSPBP1, HSPD1, HSPE1, HSPE1-MOB4, HSPG2, HSPH1, HTATSF1, HTD2, HTR5A, HTR7, HTR7P1, HTRA2, HTRA3, HTT, HTT-AS, HUNK, HUS1, HYAL2, HYCC1,
HYCC2, HYKK, HYLS1, HYOU1, IAH1, IARS1, IARS2, IBA57, IBA57-DT, IBTK, ICA1L, ICAM1, ICE1, ICE2, ICMT, ICMT-DT, ID1, ID2, ID2-AS1, ID3, ID4, IDE, IDH1, IDH1-AS1, IDH2,
IDH3B, IDH3G, IDI1, IDS, IDUA, IER2, IER3, IER5, IER5L, IFFO2, IFI16, IFI27, IFI30, IFI6, IFIH1, IFIT5, IFITM10, IFNAR1, IFNAR2, IFRD1, IFT122, IFT140, IFT172, IFT20, IFT22,
IFT25, IFT27, IFT38, IFT46, IFT52, IFT54, IFT56, IFT57, IFT70B, IFT74, IFT80, IFT81, IFT88, IFTAP, IGBP1, IGDCC4, IGF1R, IGF2BP2, IGF2BP3, IGF2R, IGFBP3, IGFBP7, IGFL4, IGFLR1, IGHMBP2,
IGKV6D-41, IGLV11-55, IGLV6-57, IGSF11, IHH, IK, IKBIP, IKBKB, IKBKB-DT, IKBKG, IKZF2, IKZF4, IKZF5, IL10RB, IL11, IL11RA, IL12A, IL12A-AS1, IL12B, IL13RA2, IL15RA, IL17D, IL17RB, IL17RD, IL18R1,
IL1RAP, IL20, IL23A, IL27, IL34, IL4I1, IL4R, IL5, IL5RA, IL6, IL6R, IL6ST, IL6ST-DT, ILF2, ILF3, ILF3-DT, ILK, IMMP1L, IMMP2L, IMMT, IMP3, IMP4, IMPA1, IMPA2, IMPACT,
IMPDH1, IMPDH2, INAFM1, INAVA, INCENP, ING1, ING2, ING2-DT, ING3, ING4, ING5, INHBA, INHBE, INKA1, INKA2, INKA2-AS1, INO80, INO80B, INO80B-WBP1, INO80C, INO80D, INO80E, INPP1, INPP4A, INPP5B,
INPP5E, INPP5K, INPPL1, INSIG1, INSIG1-DT, INSIG2, INSM1, INSR, INSYN2B, INTS1, INTS10, INTS11, INTS12, INTS13, INTS14, INTS15, INTS2, INTS3, INTS4, INTS5, INTS6, INTS6-AS1, INTS6L-AS1, INTS8, INTS9,
INTU, IP6K1, IP6K2, IPMK, IPO11, IPO13, IPO4, IPO5, IPO7, IPO8, IPO9, IPO9-AS1, IPPK, IQANK1, IQCB1, IQCC, IQCE, IQCH, IQCH-AS1, IQCK, IQGAP1, IQGAP2, IQGAP3, IQSEC1, IRAG1-AS1,
IRAK1, IRAK1BP1, IRAK4, IREB2, IRF2BP2, IRF2BPL, IRF8, IRF9, IRGQ, IRS1, IRS2, IRX3, IRX5, ISCA1, ISG15, ISG20, ISG20L2, ISL1, ISL1-DT, ISL2, ISLR2, ISOC1, IST1, ISY1, ISY1-RAB43,
ISYNA1, ITFG1, ITFG2, ITFG2-AS1, ITGA2B, ITGA3, ITGA4, ITGA5, ITGA7, ITGA9, ITGA9-AS1, ITGAE, ITGAV, ITGB1, ITGB1-DT, ITGB1BP1, ITGB3BP, ITGB4, ITGB5, ITIH4, ITM2B, ITM2C, ITPK1, ITPK1-AS1, ITPKA,
ITPR1, ITPR2, ITPRID2, ITPRIP, ITPRIPL2, ITSN2, IVD, IVNS1ABP, IZUMO1, IZUMO4, JADE1, JADE2, JAG1, JAGN1, JAK1, JAK2, JAK3, JAKMIP1-DT, JAKMIP2, JAM3, JARID2, JARID2-AS1, JDP2, JKAMP, JMJD1C,
JMJD4, JMJD6, JMJD8, JMY, JOSD1, JOSD2, JPH1, JPH2, JPH3, JPT1, JPT2, JPX, JRK, JRKL, JSRP1, JTB, JTB-DT, JUN, JUNB, JUND, JUP, KANK1, KANK2, KANK3, KANK4,
KANSL1, KANSL1-AS1, KANSL1L, KANSL2, KANSL3, KANTR, KARS1, KAT14, KAT2B, KAT5, KAT6A, KAT6B, KAT7, KAT8, KATNA1, KATNAL1, KATNB1, KATNBL1, KAZALD1, KAZALD1-DT, KBTBD11-OT1, KBTBD3, KBTBD4, KBTBD6, KBTBD6-DT,
KBTBD7, KCNAB2, KCNB1, KCNC1, KCNC3, KCND2, KCNG1, KCNG3, KCNH1, KCNH2, KCNH3, KCNIP2-AS1, KCNIP3, KCNJ4, KCNJ5, KCNJ5-AS1, KCNJ6, KCNK1, KCNK10, KCNK13, KCNK15, KCNK5, KCNK7, KCNN1, KCNN2,
KCNQ1, KCNQ1OT1, KCNQ2, KCNQ3, KCNQ5, KCNT1, KCP, KCTD10, KCTD11, KCTD13, KCTD14, KCTD15, KCTD16, KCTD17, KCTD18, KCTD2, KCTD20, KCTD21, KCTD21-AS1, KCTD5, KCTD6, KCTD7, KDELR1, KDM1A, KDM2A,
KDM2B, KDM3A, KDM3B, KDM4B, KDM4D, KDM5A, KDM5B, KDM5C, KDM5D, KDM6A, KDM6B, KDM7A, KDM7A-DT, KDM8, KDSR, KEAP1, KGD4, KHDC1, KHDC1-AS1, KHDC4, KHDRBS3, KHK, KHNYN, KHSRP, KIAA0232,
KIAA0319, KIAA0319L, KIAA0513, KIAA0586, KIAA0753, KIAA0825, KIAA1143, KIAA1191, KIAA1328, KIAA1549, KIAA1586, KIAA1671, KICS2, KIDINS220, KIF11, KIF14, KIF15, KIF16B, KIF18A, KIF1B, KIF20A, KIF20B, KIF21A, KIF22, KIF23,
KIF23-AS1, KIF27, KIF2A, KIF2C, KIF3B, KIF3C, KIF6, KIF9, KIFAP3, KIFBP, KIFC1, KIFC2, KIFC3, KIRREL3, KIRREL3-AS3, KITLG, KIZ, KLC1, KLC2, KLC3, KLC4, KLF10, KLF2, KLF2-DT, KLF4,
KLF5, KLF6, KLF7, KLHDC10, KLHDC2, KLHDC3, KLHDC4, KLHDC8B, KLHL10, KLHL11, KLHL12, KLHL18, KLHL20, KLHL21, KLHL22, KLHL24, KLHL25, KLHL26, KLHL27, KLHL28, KLHL32, KLHL35, KLHL36, KLHL42, KLHL7,
KLK10, KLKP1, KLLN, KLRK1, KMT2A, KMT2B, KMT2C, KMT2D, KMT2E, KMT5A, KMT5B, KMT5C, KNL1, KNOP1, KNSTRN, KNTC1, KPNA1, KPNA2, KPNA4, KPNA5, KPNA6, KPNB1, KPNB1-DT, KPTN, KRABD2,
KRABD5, KRAS, KRCC1, KREMEN2, KRR1, KRT10, KRT10-AS1, KRT15, KRT16, KRT17, KRT18, KRT19, KRT7, KRT7-AS, KRT8, KRT8P12, KRTAP4-3, KRTAP5-AS1, KRTCAP2, KRTCAP3, KRTDAP, KTI12, KXD1, KY, KYAT1,
KYAT3, KYNU, L1CAM, L2HGDH, L3HYPDH, L3MBTL2, L3MBTL3, LACC1, LACTB2, LACTB2-AS1, LAGE3, LAMA1, LAMA3, LAMA5, LAMA5-AS1, LAMB2, LAMP1, LAMP2, LAMTOR1, LAMTOR2, LAMTOR3, LAMTOR4, LAMTOR5, LAMTOR5-AS1, LANCL2,
LAPTM4A, LARGE1, LARP1, LARP4, LARP4B, LARP7, LARS1, LARS2, LAS1L, LASP1, LATS1, LATS2, LBR, LBX2, LCA5L, LCDR, LCLAT1, LCMT1, LCMT1-AS1, LCN2, LCOR, LCORL, LCP1, LCT-AS1, LDAF1,
LDAH, LDHA, LDHB, LDLR, LDLRAD3, LEFTY1, LEKR1, LEMD1, LEMD2, LEMD3, LENG8, LENG8-AS1, LENG9, LEO1, LEPR, LEPROT, LERFS, LETM2, LETMD1, LETR1, LFNG, LGALS1, LGALS12, LGALS3BP, LGALS8,
LGALSL, LGI3, LGI4, LGMN, LGR4, LGR6, LHB, LHFPL2, LHFPL3, LHFPL6, LHX2, LHX6, LIAS, LIAT1, LIF-AS2, LIFR, LIFR-AS1, LIG3, LIG4, LIMA1, LIMCH1, LIMK2, LIMS1, LIN28B-AS1, LIN37,
LIN52, LIN54, LIN7A, LIN7B, LIN7C, LIN9, LINC-PINT, LINC00229, LINC00240, LINC00327, LINC00376, LINC00466, LINC00471, LINC00472, LINC00473, LINC00602, LINC00629, LINC00652, LINC00662, LINC00680, LINC00682, LINC00685, LINC00687, LINC00839, LINC00847,
LINC00853, LINC00857, LINC00869, LINC00881, LINC00886, LINC00896, LINC00910, LINC00917, LINC00933, LINC00937, LINC00941, LINC00942, LINC00958, LINC01003, LINC01010, LINC01011, LINC01087, LINC01089, LINC01116, LINC01126, LINC01128, LINC01168, LINC01205, LINC01229, LINC01251,
LINC01266, LINC01270, LINC01275, LINC01322, LINC01336, LINC01359, LINC01409, LINC01465, LINC01495, LINC01535, LINC01547, LINC01550, LINC01558, LINC01569, LINC01572, LINC01587, LINC01600, LINC01607, LINC01623, LINC01635, LINC01637, LINC01664, LINC01686, LINC01730, LINC01775,
LINC01780, LINC01788, LINC01843, LINC01844, LINC01898, LINC01902, LINC01962, LINC01970, LINC01972, LINC01990, LINC02029, LINC02048, LINC02166, LINC02168, LINC02175, LINC02202, LINC02210, LINC02226, LINC02236, LINC02288, LINC02352, LINC02356, LINC02366, LINC02381, LINC02418,
LINC02453, LINC02458, LINC02482, LINC02565, LINC02577, LINC02593, LINC02609, LINC02665, LINC02709, LINC02739, LINC02762, LINC02798, LINC02831, LINC02846, LINC02851, LINC02863, LINC02901, LINC02980, LINC02985, LINC02987, LINC03009, LINC03011, LINC03014, LINC03015, LINC03051,
LINC03052, LINC03065, LINC03100, LINC03126, LINC03143, LINC03146, LINGO1-AS2, LINS1, LIPA, LIPT1, LIPT2, LITATS1, LIX1L, LIX1L-AS1, LL0XNC01-250H12.3, LLGL2, LLPH, LLPH-DT, LMAN2, LMAN2L, LMBR1, LMBRD1, LMBRD2, LMF1, LMF2,
LMLN, LMNA, LMNB1, LMNB1-DT, LMNB2, LMO1, LMO2, LMTK1, LMTK2, LMX1B-DT, LNC-LBCS, LNCOC1, LNCTAM34A, LNP1, LNPEP, LOC100130612, LOC100131496, LOC100288637, LOC100419318, LOC100505942, LOC100506235, LOC100507053, LOC100507250, LOC100652758, LOC100652967,
LOC100996437, LOC100996660, LOC101926907, LOC101927344, LOC101927572, LOC101927687, LOC101927708, LOC101928053, LOC101929073, LOC101929269, LOC101929270, LOC101929408, LOC101929488, LOC101929536, LOC101929566, LOC101929609, LOC101929657, LOC102723324, LOC102724023, LOC105274304, LOC105369147, LOC105369167, LOC105369885, LOC105370103, LOC105370532,
LOC105370921, LOC105371083, LOC105371240, LOC105371430, LOC105372061, LOC105372295, LOC105372430, LOC105372480, LOC105372558, LOC105372705, LOC105372725, LOC105372969, LOC105373888, LOC105373974, LOC105374971, LOC105376588, LOC105376805, LOC107984399, LOC107984643, LOC107984851, LOC107986277, LOC122526780, LOC124900193, LOC124900217, LOC124900275,
LOC124900306, LOC124900370, LOC124900414, LOC124900430, LOC124901355, LOC124901405, LOC124901582, LOC124902108, LOC124902453, LOC124902769, LOC124902860, LOC124903031, LOC124903629, LOC124903750, LOC124903931, LOC124904154, LOC124904411, LOC124904522, LOC124904613, LOC124904631, LOC124904695, LOC124904795, LOC124904890, LOC124904917, LOC124904963,
LOC124906712, LOC124907760, LOC124909376, LOC127814295, LOC283683, LOC388282, LOC389199, LOC400622, LOC646012, LOC730098, LOC730668, LONP1, LONP2, LONRF3, LOX, LOXL1-AS1, LOXL3, LPAR2, LPAR3, LPCAT1, LPCAT2, LPCAT3, LPCAT4, LPGAT1, LPGAT1-AS1,
LPIN1, LPIN2, LPIN3, LPP, LPP-AS2, LPXN, LRATD1, LRATD2, LRBA, LRCH4, LRFN2, LRFN4, LRGUK, LRIG1, LRIG2, LRIG2-DT, LRIG3, LRIG3-DT, LRP10, LRP12, LRP2, LRP2BP, LRP3, LRP4-AS1, LRP5L,
LRP6, LRPPRC, LRR1, LRRC1, LRRC10B, LRRC14, LRRC23, LRRC24, LRRC27, LRRC28, LRRC3, LRRC3-DT, LRRC34, LRRC37A3, LRRC37A5P, LRRC37A6P, LRRC37B, LRRC4, LRRC40, LRRC41, LRRC42, LRRC45, LRRC46, LRRC47, LRRC49,
LRRC4C, LRRC51, LRRC56, LRRC57, LRRC58, LRRC59, LRRC63, LRRC71, LRRC74B, LRRC8A, LRRC8D, LRRD1, LRRFIP1, LRRFIP2, LRRIQ3, LRRN1, LRRN3, LRSAM1, LRWD1, LSG1, LSM1, LSM11, LSM14A, LSM14B, LSM2,
LSM5, LSM7, LSM8, LSP1, LSR, LSS, LTA4H, LTAP1, LTBP1, LTBP2, LTBP3, LTBP4, LTN1, LTO1, LUC7L, LUC7L2, LUC7L3, LUZP1, LY6K, LY6S-AS1, LYAR, LYNX1, LYPD6, LYPLA1, LYPLA2,
LYPLAL1, LYPLAL1-DT, LYRM4, LYRM9, LYSET, LYSMD1, LYSMD3, LYSMD4, LZIC, LZTFL1, LZTR1, LZTS2, LZTS3, MACO1, MACROD1, MACROD2, MACROH2A1, MAD1L1, MAD2L1, MAD2L1BP, MAD2L2, MADCAM1, MADD, MAEA, MAF1,
MAFA, MAFB, MAFF, MAFG, MAFK, MAFTRR, MAGED1, MAGEF1, MAGI1, MAGI2-AS3, MAGIX, MAGOH, MAGOH-DT, MAGOHB, MAIP1, MAK, MAK16, MALAT1, MALT1, MAML1, MAML2, MAML3, MAMLD1, MAN1A2, MAN1B1,
MAN1B1-DT, MAN2A2, MAN2B1, MAN2C1, MANBAL, MANEA, MANEA-DT, MANF, MAOA, MAP1A, MAP1LC3B, MAP2, MAP2K1, MAP2K2, MAP2K3, MAP2K5, MAP2K5-DT, MAP2K6, MAP2K7, MAP3K1, MAP3K10, MAP3K11, MAP3K12, MAP3K13, MAP3K14,
MAP3K15, MAP3K4, MAP3K5, MAP3K7, MAP3K8, MAP3K9, MAP3K9-DT, MAP4, MAP4K1, MAP4K2, MAP4K3, MAP4K3-DT, MAP4K4, MAP4K5, MAP6D1, MAP7-AS1, MAP7D1, MAP7D3, MAP9, MAPDA, MAPK1, MAPK10, MAPK14, MAPK15, MAPK1IP1L,
MAPK3, MAPK6, MAPK6-DT, MAPK7, MAPK8, MAPK8IP3, MAPKAPK2, MAPKAPK3, MAPKAPK5, MAPKAPK5-AS1, MAPKBP1, MAPRE2, MAPRE3, MAPT, MAPT-IT1, MARCHF10, MARCHF2, MARCHF3, MARCHF4, MARCHF5, MARCHF6, MARCHF6-DT, MARCHF7, MARCHF8, MARCHF9,
MARF1, MARK2, MARK3, MARK4, MARS1, MARS2, MARVELD1, MARVELD2, MASCRNA, MAST1, MAST4, MAT2A, MATCAP1, MATCAP2, MATN1, MATR3, MAU2, MAVS, MAX, MAZ, MB, MB21D2, MBD2, MBD3L1, MBD4,
MBD6, MBL1P, MBLAC2, MBNL1, MBNL1-AS1, MBNL3, MBOAT1, MBOAT2, MBOAT7, MBTD1, MBTPS1, MBTPS2, MCAM, MCAT, MCC, MCCC1, MCEE, MCF2L, MCHR1, MCL1, MCM10, MCM2, MCM3, MCM3AP, MCM3AP-AS1,
MCM4, MCM5, MCM7, MCM8, MCM8-AS1, MCM9, MCMBP, MCMDC2, MCOLN1, MCOLN2, MCOLN3, MCRIP1, MCRIP2, MCRS1, MCTP1, MCU, MDC1, MDGA1, MDH1, MDH1B, MDH2, MDK, MDM2, MDM4, MDN1,
MDP1, ME1, ME3, MEA1, MEAF6, MEAK7, MECP2, MECR, MED1, MED10, MED12L, MED13, MED13L, MED14, MED15, MED16, MED17, MED18, MED19, MED20, MED21, MED22, MED23, MED24, MED25,
MED26, MED27, MED28, MED28-DT, MED29, MED31, MED4, MED6, MED8, MED9, MEF2A, MEF2C, MEF2C-AS2, MEF2D, MEGF8, MEGF9, MEIG1, MEIOC, MEIS1, MELK, MELTF, MELTF-AS1, MEMO1, MEMO1P4, MEOX1,
MEPCE, MESD, MEST, MET, METAP1, METAP1D, METAP2, Metazoa_SRP, METRNL, METTL1, METTL13, METTL15, METTL16, METTL17, METTL18, METTL21A, METTL22, METTL23, METTL25, METTL25B, METTL26, METTL2A, METTL2B, METTL3, METTL4,
METTL5, METTL6, METTL8, METTL9, MEX3A, MEX3B, MEX3C, MFAP3, MFF, MFF-DT, MFGE8, MFN1, MFN2, MFSD1, MFSD11, MFSD12, MGA, MGAT1, MGAT2, MGAT4A, MGAT4B, MGAT5, MGAT5B, MGC16275, MGLL,
MGME1, MGMT, MGRN1, MGST3, MHENCR, MIA2, MIA2-AS1, MIA3, MIB1, MIB2, MICAL3, MICALL1, MICALL2, MICB, MICOS10, MICOS13, MICU1, MICU2, MID1, MID1IP1, MID2, MIDEAS, MIDEAS-AS1, MIDN, MIEF1,
MIEF2, MIEN1, MIER1, MIER2, MIF, MIF4GD, MIF4GD-DT, MIGA1, MIIP, MILIP, MIMS1, MINAR1, MINCR, MINDY1, MINDY2, MINDY2-DT, MINK1, MINPP1, MIOS, MIPEP, MIPEPP3, MIR100HG, MIR1238, MIR124-3, MIR1289-1,
MIR1302-3, MIR132, MIR145, MIR1470, MIR153-1, MIR1538, MIR17HG, MIR191, MIR210, MIR210HG, MIR2113HG, MIR212, MIR22HG, MIR23A, MIR27A, MIR3124, MIR3143, MIR3153, MIR3181, MIR3188, MIR3189, MIR3190, MIR3194, MIR31HG, MIR320A,
MIR3613, MIR3661, MIR3663, MIR3678, MIR375, MIR378D2HG, MIR3912, MIR3913-1, MIR3928, MIR3936HG, MIR4258, MIR4281, MIR4449, MIR4458HG, MIR4470, MIR4479, MIR4482, MIR4488, MIR449C, MIR4500HG, MIR4512, MIR4515, MIR4519, MIR4521, MIR4522,
MIR4530, MIR4634, MIR4638, MIR4645, MIR4664, MIR4695, MIR4727, MIR4733, MIR4734, MIR4754, MIR4999, MIR5087, MIR5091, MIR5188, MIR548AL, MIR548AQ, MIR548AW, MIR5588, MIR567, MIR5689HG, MIR5695, MIR5696, MIR5700, MIR5708, MIR6077,
MIR6089, MIR616, MIR638, MIR6745, MIR6781, MIR6790, MIR6821, MIR6853, MIR6860, MIR6863, MIR6892, MIR7-3, MIR7-3HG, MIR7153, MIR7155, MIR762, MIR762HG, MIR7845, MIR9-1HG, MIR9-3HG, MIR933, MIRLET7I, MIRLET7IHG, MIS12, MIS18A,
MIS18BP1, MISFA, MISO1, MISP, MISP3, MITD1, MIX23, MKI67, MKKS, MKLN1, MKLN1-AS, MKNK1, MKNK2, MKRN1, MKRN2, MKRN3, MKS1, MLEC, MLF1, MLF1-DT, MLF2, MLH1, MLKL, MLLT1, MLLT10,
MLLT3, MLNR, MLST8, MMAB, MMACHC, MMADHC, MMD2, MME, MMEL1, MMGT1, MMP11, MMP14, MMP19, MMP2, MMP23B, MMP24OS, MMS19, MMS22L, MMUT, MNAT1, MND1, MNT, MOAP1, MOB1A, MOB1B
